Organism: Homo sapiens
Source: Enrichr library Tabula Sapiens
Set type: marker genes of a cell type
Resource: https://tabula-sapiens-portal.ds.czbiohub.org/

Genes (100):
ADIRF, AKAP12, B2M, C11orf96, CCL21, CEBPD, CXCL2, DNAJA1, DNAJB1, EEF1A1, EIF1, FAU, FTH1, FTL, GADD45B, H3-3B, HLA-B, HLA-E, HSP90AA1, HSP90AB1, HSPA1A, HSPA1B, HSPA8, HSPB1, HSPD1,
HSPH1, IFITM3, IGFBP7, JUN, KLF6, MMRN1, MT-ATP6, MT-CO1, MT-CO2, MT-CO3, MT-CYB, MT-ND1, MT-ND2, MT-ND3, MT-ND4, MT-ND5, NFKBIA, PTMA, RPL11, RPL12, RPL13A, RPL14, RPL15, RPL18, RPL18A,
RPL19, RPL27A, RPL28, RPL3, RPL30, RPL32, RPL34, RPL35A, RPL36, RPL37, RPL37A, RPL39, RPL41, RPL7A, RPL8, RPL9, RPLP1, RPS11, RPS13, RPS14, RPS15, RPS15A, RPS18, RPS19, RPS2,
RPS23, RPS24, RPS27, RPS27A, RPS28, RPS29, RPS3, RPS3A, RPS4X, RPS6, RPS7, RPS8, RPS9, S100A10, S100A6, SOD2, TFF3, TFPI, TIMP3, TMSB10, TMSB4X, TPT1, VIM, YBX3, ZFP36

Gene list: Muscle-endothelial Cell Of Lymphatic Vessel
